Organism: Mus musculus
Source: Mouse Genome Informatics, Mammalian Phenotype annotations of single-gene genotypes

Genes whose perturbation gives this phenotype (15):
- Dmd (dystrophin, muscular dystrophy): Dmd<tm1.1Know>/Dmd<tm1.1Know> PMID:24200690
- Lpo (lactoperoxidase): Lpo<em1Zlu>/Lpo<em1Zlu> PMID:34127712
- Ticam1 (TIR domain containing adaptor molecule 1): Ticam1<tm1Aki>/Ticam1<tm1Aki> PMID:21239721
- Tgfb1 (transforming growth factor, beta 1): Tgfb1<tm1N>/Tgfb1<tm1N> PMID:8421714
- Clu (clusterin): Clu<tm1Jakh>/Clu<tm1Jakh> PMID:11067863
- Cd1 (CD1 antigen complex): Cd1<tm1Gru>/Cd1<tm1Gru> PMID:12626572
- Ctla4 (cytotoxic T-lymphocyte-associated protein 4): Ctla4<tm1Shr>/Ctla4<tm1Shr> PMID:7584144
- Chd2 (chromodomain helicase DNA binding protein 2): Chd2<Gt(RRBO46)Byg>/Chd2<+> PMID:16810678
- Socs1 (suppressor of cytokine signaling 1): Socs1<tm2Wehi>/Socs1<tm2Wehi> PMID:11606785
- asa (anti-sarcolemmal autoantibodies): asa/asa PMID:1657464
- Trex1 (three prime repair exonuclease 1): Trex1<tm1Tld>/Trex1<tm1Tld> PMID:15254239; Trex1<tm1Tld>/Trex1<tm1Tld> PMID:22284419
- Bcl6 (B cell leukemia/lymphoma 6): Bcl6<tm1Htno>/Bcl6<tm1Htno> PMID:10533607
- Mmp9 (matrix metallopeptidase 9): Mmp9<tm1Tvu>/Mmp9<tm1Tvu> PMID:18332263
- Nlrp1a (NLR family, pyrin domain containing 1A): Nlrp1a<Neut1>/Nlrp1a<+> PMID:23219391; Nlrp1a<Neut1>/Nlrp1a<Neut1> PMID:23219391
- Apex1 (apurinic/apyrimidinic endonuclease 1): Apex1<tm1Ecf>/Apex1<+> PMID:11454706

Phenotype: myocarditis
inflammation of the heart walls
Identifier: MP:0001856
Parent terms: is a heart inflammation
